DOF1 binding targets
Arabidopsis thaliana, Plant Cistrome DAP-seq (O'Malley et al. 2016)

Family: C2C2dof
Product: DOF zinc finger protein 1
GEO sample: GSM1925178
Assay: DAP-seq on PCR-amplified, unmethylated leaf genomic DNA
Peaks: 1024
Target rule: peak summit from 1,000 bp upstream to 200 bp downstream of the gene start

Genes with a peak near their start (350):
ABA2, AGD6, AGD9, AGL62, AGO3, ARABIDILLO-2, AREB3, ARIA, ARL2, ARO4, AT1G01830, AT1G01840, AT1G02070, AT1G02074, AT1G07200, AT1G07300, AT1G08315, AT1G09575, AT1G12423, AT1G13670, AT1G14040, AT1G14910, AT1G18871, AT1G19010, AT1G20530,
AT1G21740, AT1G26790, AT1G26930, AT1G33475, AT1G33830, AT1G36920, AT1G44020, AT1G44674, AT1G48220, AT1G49470, AT1G51340, AT1G52820, AT1G53430, AT1G54310, AT1G54460, AT1G55800, AT1G55840, AT1G56418, AT1G59453, AT1G61105, AT1G61840, AT1G62030, AT1G62880, AT1G63730, AT1G64355,
AT1G64610, AT1G64700, AT1G64920, AT1G67720, AT1G68430, AT1G69420, AT1G69572, AT1G72580, AT1G73380, AT1G76190, AT1G76620, AT1G77480, AT1G78820, AT1G78865, AT1G78880, AT1G78882, AT1G78890, AT1G80831, AT2G01010, AT2G01023, AT2G01210, AT2G01410, AT2G01422, AT2G07687, AT2G08986,
AT2G13900, AT2G16586, AT2G17650, AT2G18570, AT2G18770, AT2G19540, AT2G19700, AT2G19710, AT2G20721, AT2G20722, AT2G20723, AT2G21210, AT2G21670, AT2G21680, AT2G22145, AT2G22482, AT2G24230, AT2G24700, AT2G28480, AT2G31820, AT2G32487, AT2G33840, AT2G35880, AT2G36570, AT2G37100,
AT2G38970, AT2G41550, AT2G44000, AT2G47960, AT2G48020, AT3G01310, AT3G01750, AT3G02910, AT3G06770, AT3G07290, AT3G11773, AT3G13480, AT3G14170, AT3G15800, AT3G16280, AT3G17190, AT3G17490, AT3G17800, AT3G22022, AT3G25120, AT3G25130, AT3G25200, AT3G27027, AT3G27835, AT3G28310,
AT3G28540, AT3G28620, AT3G29633, AT3G30345, AT3G44955, AT3G44960, AT3G45160, AT3G47400, AT3G48060, AT3G49930, AT3G50350, AT3G50808, AT3G50925, AT3G52480, AT3G56760, AT3G57072, AT3G59440, AT3G60320, AT3G66652, AT4G01593, AT4G03635, AT4G04670, AT4G05060, AT4G09160, AT4G09640,
AT4G09880, AT4G12950, AT4G14090, AT4G14096, AT4G14380, AT4G17565, AT4G17960, AT4G20095, AT4G23380, AT4G26675, AT4G26950, AT4G30350, AT4G31460, AT4G32600, AT4G33700, AT4G35720, AT4G36140, AT4G37550, AT4G37660, AT4G38780, AT4G38781, AT4G38790, AT5G04120, AT5G04550, AT5G06330,
AT5G07040, AT5G07360, AT5G09445, AT5G09800, AT5G10278, AT5G10340, AT5G11130, AT5G12970, AT5G15790, AT5G15948, AT5G15950, AT5G17080, AT5G17840, AT5G17850, AT5G17980, AT5G18260, AT5G22310, AT5G26100, AT5G37310, AT5G40980, AT5G41620, AT5G42570, AT5G44306, AT5G46710, AT5G48465,
AT5G48470, AT5G48657, AT5G48660, AT5G48800, AT5G50010, AT5G50011, AT5G50012, AT5G51570, AT5G52430, AT5G52882, AT5G53020, AT5G53730, AT5G53740, AT5G53750, AT5G55507, AT5G56220, AT5G56790, AT5G56920, AT5G57130, AT5G58610, AT5G60400, AT5G67090, AT5G67140, ATCSLC08, ATDAD1,
ATMAK3, ATSERAT3;1, BAM3, BLI, BZIP27, bZIP4, bZIP5, bZIP7, BZIP9, BZS1, CAND1, CB5-C, CCB1, CCP2, CDF2, CDPK6, CHX18, CHX21, CIB5, CID4, CKX6, CLE44, CNGC14, CPK25, CRF1,
CRK1, CSLD2, CYCB3;1, CYP722A1, DDI1, DPMS3, EDA14, EHB1, EMB3011, EMB3105, ENGase85B, ERD6, ETO1, EXPA14, FOLK, FPS1, FRD3, FUR1, GA2OX2, GAE6, GATA3, GRP16, GSL11, GSL12, GSTU25,
HAC2, HCF106, HDG1, HSP60, ICU2, IDD7, IDN2, IMPA-5, IQD5, IRT3, KAN2, LAC8, LEW1, LIP1, MIR157a, MIR166f, MIR837, MOD1, MT2B, MYB61, NAC005, NAC052, NOL, NRAMP1, NRAMP2,
NRT1.9, NUDT22, NUDX27, OVA1, PAP20, PGK1, PGSIP3, PHT1;5, PIN3, PIN4, PPX2, PTL, PXY, PYD1, RAD9, RLP56, RPL12-B, RPS2, SAP130a, scpl28, SHV3, SK41, SKIP5, SOG1, SON1,
SPDS1, SUS6, SUT4, SYTB, TAF2, TAPX, TBL32, TBL36, TIM50, TOC132, UBC29, UBC35, UBL5, UGE3, UGT71C3, UGT75B1, UNE12, UVR3, VLN4, WIP1, WOX4, XBCP3, XIF, XYL4, ZFP8
